developmental and epileptic encephalopathy 36
Mus musculus, Alliance of Genome Resources disease annotations

A developmental and epileptic encephalopathy characterized by X-linked dominant inheritance of infantile onset of seizures, delayed psychomotor development and in some patients dysmorphic features that has material basis in heterozygous mutation in the ALG13 gene on chromosome Xq23.

Identifier: DOID:0080470
Synonyms: ALG13-RELATED CONDITION; DEE36; early infantile epileptic encephalopathy 36; EIEE36
Parent terms: is a congenital disorder of glycosylation type I; is a early infantile epileptic encephalopathy; is a X-linked dominant disease; is a developmental and epileptic encephalopathy
Evidence codes: IEA electronic annotation

Associated genes (1):
- Alg13 (asparagine-linked glycosylation 13): implicated via orthology, IEA based on ALG13 (Hsa)
